Organism: Gallus gallus
Source: Gene Ontology annotations
Aspect: biological process
Evidence codes: TAS traceable author statement

Genes annotated directly (1):
- SHH (sonic hedgehog): involved in, TAS (occurs in pigmented layer of retina) PMID:11336495

GO term: cell fate specification involved in pattern specification
The process involved in the specification of the identity of a cell in a field of cells that is being instructed as to how to differentiate. Once specification has taken place, that cell will be committed to differentiate down a specific pathway if left in its normal environment.
Identifier: GO:0060573
Parent terms: is a cell fate specification; part of cell fate commitment involved in pattern specification
